Organism: Caenorhabditis elegans
Source: Alliance of Genome Resources disease annotations
Evidence codes: IEA electronic annotation

Associated genes (3):
- ser-1 (G-protein coupled receptors family 1 profile domain-containing protein): implicated via orthology, IEA based on HTR2A (Hsa)
- mod-5 (Transporter): implicated via orthology, IEA based on SLC6A4 (Hsa)
- let-60 (Ras protein let-60): implicated via orthology, IEA based on HRAS (Hsa)

Disease: obsessive-compulsive disorder
An anxiety disorder that involves unwanted and repeated thoughts, feelings, ideas, sensations (obsessions), or behaviors that make them feel driven to do something (compulsions).
Identifier: DOID:10933
Synonyms: anancastic neurosis; anankastic personality; obsessive-compulsive disorders; obsessive-compulsive neuroses; obsessive-compulsive neurosis; OCD
Parent terms: is a anxiety disorder
